PMC4388387-pone.0122333.s001.xls-MDA-MB-468 WTG Down 24h-Unnamed 1
Homo sapiens, Enrichr library Rummagene signatures

Study: PMC4388387
Set type: gene sets mined from supplementary tables of open-access papers
Resource: https://rummagene.com/

Labelled down (10):
- FBXO32 (F-box protein 32)
- PDE8B (phosphodiesterase 8B)
- IGFBP5 (insulin like growth factor binding protein 5)
- STAC2 (SH3 and cysteine rich domain 2)
- ITGB3 (integrin subunit beta 3)
- GABBR2 (gamma-aminobutyric acid type B receptor subunit 2)
- TF (transferrin)
- CA2 (carbonic anhydrase 2)
- SLC28A3 (solute carrier family 28 member 3)
- OLFM4 (olfactomedin 4)
